Organism: Homo sapiens
Source: TargetScanHuman 8.0
Method: default predictions from seed matches in 3' UTRs; a lower score predicts stronger repression

Cumulative weighted context++ score -0.4 or lower (166):
PAOX, LASP1, PCDHGA6, PCDHGC3, PCDHGA7, DNM2, AZIN1, YPEL2, FBXO27, CERS2, ZNF436, THRAP3, APPL2, SLC7A8, TK2, FOXL2, PCDHGA3, CORO1C, ODC1, SRRM4, FGF1, KCTD20, CD300LB, HMBOX1, PI4K2B,
PCDHGA2, FKBP2, FURIN, SCN2B, GZF1, NUMA1, PCDHGA11, SOCS5, WASF2, DUSP1, RCL1, SLC46A1, TOR2A, MYCBP2, PCDHGA10, POLH, ELF2, HPCAL4, MSN, TFE3, AKAP9, PCDHGA1, AFAP1L2, TRIM56, CTBP2,
PCDHGA12, NAA40, C12orf43, HAPLN1, PCDHGC5, MECOM, DENND11, EFHD2, PCDHGB1, GPM6A, CCDC117, GEMIN6, PCDHGB2, AP1B1, MTCL2, NKX6-3, PPP4R3B, PCDHGB7, GABARAPL1, TAGLN2, DLGAP3, GPR161, ARL6, CAND1, ANGPTL4,
COL6A3, FAM156A, GDNF, PPP2R5D, LHX5, STX5, ENPEP, NECAP2, ARFIP2, CBLN2, GRM5, NCKAP5L, VAT1, SHISA5, MARCHF9, YES1, SMPD3, SYDE1, PLK3, FOSL2, NNAT, PCDHGC4, DAPK2, CHCHD6, PFKFB3,
PACSIN1, DLST, QPCTL, GNAI3, AGRP, TTYH3, CTD-2116N17.1, NAGS, DNAJB6, SYT2, SYNRG, MARF1, SNX30, PTBP2, PCDHGB6, ANKEF1, EHD2, SMARCD1, SLC2A12, PRRT2, BCL2L1, PCDHGB3, EMP2, MAML3, RCE1,
CSF2, EFEMP1, PCDHGA9, TRIQK, DIP2B, BCL2L2, CDKN2AIP, PALD1, PCDHGA8, TPI1, ADCY6, NRIP3, KIAA0040, CDIP1, JDP2, CELF6, NME1, VAPB, CAPN15, STOM, TPM4, RDH12, PCDHGB4, RAB11FIP4, FBXL2,
GLI3, PCDHGA5, PRRX1, VIRMA, PGLS, TXLNA, RNF44, PML, ZNF280C, FAM117B, ZNF385A, COL5A3, PCDHGA4, DCLRE1A, SNX17, RAP2C

Score from -0.4 to -0.2 (244):
LUZP1, SESN1, CYRIA, MINK1, PROX2, PPP2CA, SECISBP2L, CACUL1, KLHL11, IFNAR1, ZBTB5, TBC1D13, CELF5, ELOVL1, PAPPA, FAM180A, CEMIP2, ARHGEF2, IP6K1, CETN3, TMEM64, PAPSS1, PTH1R, PLEKHA3, KLHDC10,
TFAP2D, DERL2, MYH9, NELFA, SGMS2, PPP2CB, SYT1, AVL9, INO80D, SH3GL1, ABHD15, ZNF462, PRDM6, TIMM17A, CCSER1, BEST3, ELFN1, KREMEN1, SGPP1, VPS54, SNX18, SV2A, ADGRB1, RAB3IP, OSBPL8,
ENTPD7, FRMD5, BACE1, GALNT6, FAM13A, POU4F1, USP6, GAPVD1, ZMYM3, LPGAT1, SLC25A25, FRS2, THUMPD3, FOXC1, ANKRD28, STXBP6, SCN1A, PDE6D, SNRK, RARB, RBBP4, SPRED3, TBPL1, ZFP91, DDX17,
RFX3, P2RX5, ZC3H10, PREX1, SLC39A7, PAX7, PTBP1, TNNI1, SNX15, KIRREL1, ERLIN1, MLLT3, TRAM2, RAPGEF6, ARHGAP12, FKBP5, CACNG4, BCORL1, SDK2, G6PD, SFXN5, RBM23, CSRNP2, CDYL2, KCTD15,
QKI, NPTXR, MPHOSPH9, SPPL3, KPNA6, DAAM2, RAVER1, MYO9A, SFMBT2, RPL17-C18orf32, ATOH8, PTPRZ1, STAM, TM9SF3, SRSF2, SOX11, SIRAL2, SFXN2, SHISA9, USF3, DLG5, CTNND1, CEMIP, PFN2, RBMX,
NIPA1, PIN4, CNNM4, ZC3H11A, POU6F2, SREK1, CLTC, MYRF, TGIF2, BICC1, CDC42, NEBL, SOX4, CAMKK2, SENP1, KLHL24, UBE2Q1, KCNMB2, MRC2, TPCN2, ULK3, SIMC1, GABPB2, FLOT2, DDX3Y,
FTL, CAMK2G, OTX1, EIF5A, PAX2, CRTAM, PPP1R9B, B4GALT2, PTPRK, AFTPH, AKAP10, SF3B4, LANCL2, STT3A, KIF3C, EDEM3, CLTA, ADAM12, RTL6, CMTM6, TMEM167A, SEC14L5, NHERF4, TRPM4, ZC3H7A,
CNTNAP1, DOLPP1, LRRC7, RAB8A, ABCA3, ATP6AP2, KLF7, CNN2, PITPNM2, VCP, GLRA2, GPR173, NCKIPSD, TRPC3, CTTNBP2, TMEM178B, VAMP2, SP3, STK3, ZNF322, HSPA13, SEC61B, ZBTB35, BACH1, RAB11FIP1,
DNAJB1, IL6ST, TMEM184B, TRAM1, ACAN, PPFIA2, RRAGD, CLEC11A, TTC31, RETREG1, TMOD3, SLC50A1, DOCK8, USP2, SRGAP2, ABCC9, UNC13A, SGK1, GANAB, CTC-432M15.3, LMBR1L, TFAP2A, CMPK1, ALDH5A1, NDRG1,
KAT2A, SLC6A1, LHX9, SPOCD1, LMOD1, SLC30A7, INSR, UBA2, KCND3, HROB, CDR2L, ZNF740, SASH1, KMT5A, TGFBR1, FBXL20, VAV3, CASC3, SERTAD2

Score weaker than -0.2, or not scored (173):
C6orf132, DESI1, MAML1, DOT1L, SGTB, NFAT5, CNTD1, SLC4A8, SACM1L, CRK, TMEM170B, AMD1, CPNE3, NUP153, ERBB2, PSEN1, CREBZF, UBXN7, CEP85L, MMP15, PEX5L, GXYLT1, SEC24A, SEMA4B, RBM12B,
FOXP2, MEIS1, RIC1, PITPNB, FGFR1, RPRD2, ZC3H14, SPRING1, ZDHHC8, UCK2, GDI2, SRPK1, GRID2, TENT5A, SUPT16H, DNAL1, FLVCR1, MTCL3, MEIS2, RRP15, ANKRD44, JAZF1, IGF1R, DELE1, RUNX1T1,
MCL1, IQGAP1, SLC35E1, CALML4, SLC8A2, CALM1, CSNK1G3, HS2ST1, GDAP2, SLC8A1, TRHDE, PTPRD, CNOT1, TMEM220, KLHL42, CD47, ST13, CDK8, ELAVL1, SOCS2, WIPI2, KCNK7, PPAT, DDX3X, MED12L,
LGALS8, RTN4RL1, ERP44, SUPT6H, DIAPH2, TSEN15, AQP1, PTBP3, USP32, BTBD3, BBOF1, GOLGA3, GHITM, AREL1, RBPJ, ARHGDIA, DDR1, PAN3, ZBTB7B, KLHL9, NIPA2, ACSL4, CTDSPL2, MIDEAS, FOXP4,
CDK13, TMEM121B, BAZ2A, FHIP2A, DLAT, EDEM1, HIC2, AFAP1, PRDM16, G3BP1, CLPB, CTNNBL1, RB1CC1, EPHA7, EPS15, TNK2, SYNPO2L, NFYA, GNB4, BAMBI, CHD3, RASGRP3, TIMM8A, PTPN22, PURB,
TENM1, RBMXL1, RNF126, CGGBP1, ASH1L, PUM3, PPP4R3A, ZNF354B, ARHGAP9, RAB14, SOBP, ADCYAP1, KDM2A, CELF1, PRELID3B, SLC6A6, PNPLA2, NOS1AP, MPPED1, CYLD, SLAIN2, ANKRD12, ATG13, EXD2, CCDC144A,
ABL2, RNASEH2C, NADK, SUV39H2, ZBTB16, CREB5, XPO4, SENP2, RP11-315D16.2, MLXIP, RANBP2, RIMS1, ERMP1, PXMP4, GRIK3, FBXO48, SLC68A1, PHF19, CREB1, PIK3C2A, NCOA5, ARRB1, AGO1

microRNA family: miR-133a-3p.1 (seed UGGUCCC)
Members: hsa-miR-133a-3p.1 UUGGUCCCCUUCAACCAGCUG
